microRNA set: alpha-glucosidase activity (GO:0090599)
Species: Homo sapiens
Database: miEAA, GO Annotations indirect mature

microRNAs (37):
- hsa-miR-195-5p
- hsa-miR-15b-5p
- hsa-miR-181b-5p
- hsa-miR-615-3p
- hsa-miR-136-5p
- hsa-miR-515-5p
- hsa-miR-1296-5p
- hsa-miR-497-3p
- hsa-miR-32-5p
- hsa-miR-17-5p
- hsa-miR-15a-5p
- hsa-miR-92a-3p
- hsa-miR-629-3p
- hsa-miR-181a-5p
- hsa-miR-3619-5p
- hsa-miR-107
- hsa-miR-203a-5p
- hsa-miR-16-5p
- hsa-miR-6775-3p
- hsa-miR-3074-5p
- hsa-miR-29b-2-5p
- hsa-miR-484
- hsa-miR-92b-3p
- hsa-miR-125b-5p
- hsa-miR-519e-5p
- hsa-miR-93-3p
- hsa-miR-324-5p
- hsa-miR-34a-5p
- hsa-miR-7160-3p
- hsa-miR-23b-3p
- hsa-miR-146b-3p
- hsa-miR-1273c
- hsa-miR-29a-5p
- hsa-miR-222-3p
- hsa-miR-1291
- hsa-miR-155-5p
- hsa-miR-7152-5p
